Gene list: LINC00427
Species: Homo sapiens
Database: Enrichr library lncHUB lncRNA Co-Expression
Set type: genes whose expression correlates most with the named gene across public RNA-seq samples
Resource: https://amp.pharm.mssm.edu/lnchub/

Genes (100):
ACAP1, ADA, AKNA, ANKRD36B, APBB1IP, ARHGAP15, ARHGAP9, ARHGEF1, C12orf42, CARMIL2, CBFA2T3, CD160, CD1C, CD2, CD247, CD38, CD3D, CD3E, CD3G, CD6, CD8A, CEP128, CERKL, CNTRL, CXorf65,
DEF6, DNTT, DOCK2, FAM78A, FMNL1, GAB3, GMFG, GNRH1, GPR174, GPR18, GPSM3, GRAP2, HNRNPH1, IKZF1, IL16, INPP5D, ITGA4, ITK, LAT, LCK, LCP2, LRRC37A, LY9, MDM4, MPHOSPH9,
N4BP2L2, NCKAP1L, NFATC3, NKTR, NLRC3, NPIPB5, NPIPB9, OGT, OR10R2, PDE7A, PNISR, PPWD1, PTPN7, PVRIG, RAC2, RASAL3, RASGRP2, RBM33, RCSD1, RGL4, RNASEH2B, S100PBP, SASH3, SCAI, SEC31B,
SEPTIN1, SEPTIN6, SH2D1A, SIT1, SLA, SNX20, SPDYE1, SPDYE8, SPDYE9, TAS2R10, TBC1D10C, TESPA1, TMC8, TMEM131L, TMIGD2, TRAF3IP3, TRAT1, TTC24, UBASH3A, VAV1, VPS13C, WAS, ZAP70, ZNF141, ZNF280D
